Organism: Mus musculus
Source: miEAA, GO Annotations indirect mature

microRNAs (37):
- mmu-miR-466f-3p
- mmu-miR-301b-3p
- mmu-miR-758-3p
- mmu-miR-339-5p
- mmu-miR-23a-3p
- mmu-miR-134-5p
- mmu-miR-20b-5p
- mmu-miR-93-5p
- mmu-miR-340-5p
- mmu-miR-7a-2-3p
- mmu-miR-466m-3p
- mmu-miR-3082-5p
- mmu-miR-206-3p
- mmu-miR-290a-5p
- mmu-miR-15a-5p
- mmu-miR-706
- mmu-miR-17-5p
- mmu-miR-1192
- mmu-miR-495-3p
- mmu-miR-20a-5p
- mmu-miR-362-3p
- mmu-miR-106b-5p
- mmu-miR-5101
- mmu-miR-10a-5p
- mmu-miR-329-3p
- mmu-miR-106a-5p
- mmu-miR-466i-3p
- mmu-miR-3065-5p
- mmu-miR-7a-1-3p
- mmu-miR-292a-5p
- mmu-miR-466o-3p
- mmu-miR-29a-3p
- mmu-miR-10b-5p
- mmu-miR-124-3p
- mmu-miR-30e-5p
- mmu-miR-24-3p
- mmu-let-7b-5p

microRNA set: positive regulation of actin filament bundle assembly (GO:0032233)
